# PMC10164992-Table 1.xlsx-Fusion Partners-ERBB2 ERBB2

Organism: Homo sapiens
Source: Enrichr library Rummagene kinases
Set type: gene sets mined from supplementary tables of open-access papers
Resource: https://rummagene.com/

Genes (71):
CTTNBP2, HNF1B, SYNRG, EP300, CPB1, CDK12, JUP, RBFOX2, RHOT1, KRTAP9-9, GPR179, GP2, DMBT1, PRKCA, KRT26, IGFBP4, TUBD1, S100A8, GAB2, SHC1, KRT27, RAPGEFL1, AKAP1, KRTAP9-8, STARD3,
KRTAP9-7, ARHGAP23, MED1, CELA3B, TCAP, METTL27, GAST, KRTAP9-4, PLXDC1, RARA, CELA3A, EIF1, PRKCI, KRT10, FKBP10, KRTAP9-2, LGALS3BP, MPO, CSF3, SLC39A11, GSDMA, NECTIN2, NOL11, GAB4, FBXL20,
PPP1R1B, TSPOAP1, SCN1B, KRTAP9-3, C9, FRY, KRTAP9-6, MED24, NEK8, SEL1L, PGAP3, MYO18A, SP7, RPS6KB1, PPM1D, IKZF3, VMP1, GRB7, PCGF2, THRA, PNMT

Study: PMC10164992
